Organism: Homo sapiens
Source: miEAA, miRTarBase mature

microRNAs (1):
hsa-miR-335-5p

microRNA set: CYSLTR1
